microRNA set: iron import into cell (GO:0033212)
Species: Homo sapiens
Database: miEAA, GO Annotations indirect mature

microRNAs (119):
hsa-miR-149-3p hsa-miR-4736 hsa-miR-6501-3p hsa-miR-4451 hsa-miR-3929 hsa-miR-92b-3p hsa-miR-383-5p hsa-miR-374b-5p hsa-miR-3667-5p hsa-miR-6785-5p hsa-miR-6893-5p hsa-miR-6799-5p hsa-miR-6808-5p hsa-let-7b-5p hsa-miR-4793-3p hsa-miR-7106-5p hsa-miR-5699-3p hsa-let-7d-5p hsa-miR-30b-3p hsa-miR-6500-3p hsa-miR-550a-3p hsa-miR-612 hsa-miR-887-5p hsa-miR-122-5p hsa-let-7a-5p
hsa-miR-6883-5p hsa-miR-3187-5p hsa-let-7e-5p hsa-miR-6513-5p hsa-miR-101-3p hsa-miR-6512-3p hsa-miR-6771-3p hsa-miR-137-3p hsa-miR-6889-5p hsa-miR-539-5p hsa-miR-1827 hsa-miR-451b hsa-miR-363-3p hsa-miR-203b-3p hsa-miR-3190-5p hsa-miR-30c-1-3p hsa-miR-3927-3p hsa-miR-155-5p hsa-miR-205-5p hsa-let-7i-5p hsa-miR-7160-5p hsa-miR-508-5p hsa-miR-4729 hsa-miR-10b-5p hsa-miR-1273h-5p
hsa-miR-766-3p hsa-miR-1285-3p hsa-miR-4725-5p hsa-miR-33a-5p hsa-miR-1-3p hsa-miR-15b-5p hsa-let-7f-5p hsa-miR-450a-1-3p hsa-miR-6831-5p hsa-miR-6779-5p hsa-miR-3614-5p hsa-miR-98-5p hsa-miR-16-5p hsa-miR-6849-3p hsa-miR-6884-5p hsa-miR-339-5p hsa-miR-4696 hsa-miR-665 hsa-miR-6860 hsa-miR-580-3p hsa-miR-4421 hsa-let-7c-5p hsa-miR-367-3p hsa-miR-92a-3p hsa-miR-940
hsa-miR-1537-3p hsa-miR-582-5p hsa-miR-3913-5p hsa-miR-5694 hsa-miR-24-3p hsa-miR-6780a-5p hsa-miR-3614-3p hsa-miR-4500 hsa-miR-5189-5p hsa-miR-4458 hsa-miR-939-3p hsa-miR-6788-5p hsa-miR-196a-3p hsa-miR-3689c hsa-miR-10a-5p hsa-miR-485-5p hsa-miR-548s hsa-miR-3689b-3p hsa-miR-32-5p hsa-miR-6825-5p hsa-miR-3689a-3p hsa-miR-7703 hsa-miR-484 hsa-miR-30c-2-3p hsa-miR-3140-5p
hsa-miR-218-5p hsa-miR-646 hsa-miR-4655-5p hsa-miR-6720-5p hsa-miR-655-5p hsa-miR-200c-5p hsa-miR-548c-3p hsa-miR-3122 hsa-miR-9-5p hsa-miR-4728-5p hsa-miR-423-3p hsa-miR-25-3p hsa-miR-661 hsa-miR-6777-5p hsa-miR-3926 hsa-miR-4766-5p hsa-miR-4649-3p hsa-miR-4478 hsa-let-7g-5p
